muscle cell of abdominal 2 ventral longitudinal muscle 2
Drosophila melanogaster, Alliance of Genome Resources curated wild-type expression

Any muscle cell (FBbt:00005074) that is part of some abdominal 2 ventral longitudinal muscle 2 (FBbt:00058530).

Identifier: FBbt:00000713
Synonyms: A2 VL2 cell
Parent terms: is a muscle cell of A1-7 ventral longitudinal muscle 2; is a abdominal 2 ventral longitudinal muscle cell; part of abdominal 2 ventral longitudinal muscle 2

Genes expressed here (1):
- mtSSB (mitochondrial single stranded DNA-binding protein): (larval stage, immunohistochemistry) PMID:1460464
